Transcription factor: ZNF48 (zinc finger protein 48)
Species: Homo sapiens
Database: ChEA3 tissue library, retina
Content: genes co-expressed with the factor in samples of this tissue

Co-expressed genes (300):
KLHL25, PAGR1, MAZ, LIMD2, PLPPR3, ZNF646, RP13-608F4.5, TUBB3, RAX, BTBD17, APBA2, LYSMD4, GOLGA2P7, BRICD5, CCDC188, KIF26A, TBC1D16, CBX2, SHF, ZNF821, EFNA2, RPL4, SHD, CLEC18B, ZNF689,
ZNF629, FAM171A2, GOLGA2P10, CENPV, ZNF710, B4GALNT4, CRAMP1, EDC3, NECAB2, HIC2, ISLR2, CPXM1, PKD1, CBX8, NEURL4, TLE6, SMARCA4, KMT5C, SARM1, CIB2, ZNF423, CSPG4P10, KIF22, CERK, ZKSCAN2,
ELP5, KCNQ2, RP11-152F13.13, USP22, CACNA1H, TSNAXIP1, PRRT2, UBTF, CCAR2, FBXL19, SGF29, VSTM2L, CENPT, CCDC154, ACAP3, TMEM132E, GDPD3, DCTN5, LPAR2, PREX1, PACS2, DLL3, EDC4, JPT1, ADAM11,
ULK3, CACNG4, NKAIN4, MAGED4B, TSPOAP1, SBK1, CDAN1, KATNB1, JMJD7-PLA2G4B, MAGED4, UNKL, HCRT, SMPD3, ARHGAP33, KAT8, BAIAP3, MUM1, GDAP1L1, KDM8, ZSCAN2, PGS1, CD2BP2, DOT1L, RALGDS, TLE3,
NAT9, IRX5, DDAH2, SPSB3, EME2, CDK5R1, FAAP100, CDH2, TCF12, PATZ1, MVB12B, CDH20, MEX3B, PAFAH1B3, SH2D7, MACROH2A2, DLL4, SLC7A10, NUP93, SH3GL3, MPI, SIX6, STMN4, RCOR2, CCER2,
PARP16, CCDC78, TPSG1, GRIN2D, UBB, FOXO3B, FAM32A, DTD1, MRPL46, NTN3, CLEC4G, PI4KAP2, KB-1269D1.8, CRABP1, RBM15B, HSBP1, ZFTA, APC2, LEO1, ANP32A, SH3GL1P3, PCED1A, ZNF263, BRSK1, MYH10,
DNAI2, EXOC7, POLG, KCTD15, TRO, MKS1, SH2B1, HEXD, MAN2C1, RAMAC, AC138969.4, MLN, PNMA1, DGCR8, MAGED2, ABHD16A, IGF1R, SORCS2, SMARCE1, LSM7, RTL6, HDAC5, ATXN7L3, ALPK3, BRME1,
SNN, ADAM3B, HERC1, CRYGFP, RND2, TMSB15A, RPL3, GLYR1, INTS14, ZACN, ENKD1, LDB1, SMARCB1, FAM110A, ORMDL3, RNF40, FATE1, HERC2, PNMT, MAU2, FAM219B, ARHGEF10L, ZBTB12, STRADA, ANO8,
FBN3, USP43, ENO1P2, PJA1, RNF5, CLEC18C, DENND6B, RP11-673C5.1, RP11-382A20.3, MATCAP1, ZNF764, ADAMTS18, LRRC75A, RAB11FIP3, BTBD6, MPP3, RPL10, MGAT3, MTMR4, TMEM97, YJU2B, EFNB3, ZSWIM4, FNDC5, EFS,
AP000344.4, NINL, SUPT4H1, SOX3, NCAPH2, NOL4, WDR6, ZNF768, KCNE5, ZBED4, TP53BP1, TBX2, NALF2, LOXL3, SLC25A29, RPS19, CDK3, VSX2, CSPG4P11, ZNF532, ATG4B, PIP4K2B, FAM193B, ZDHHC8BP, ADAMTS10,
SRSF2, PRMT1, CYTH2, TNPO2, DNMT3B, AC004381.6, PRSS53, FEM1B, RPL6, ACTR1B, YPEL1, DCAF15, LIG3, COIL, C19orf12, ILF3, POMT2, KLF13, DIO3, MED24, LUC7L, HNRNPA0, IFT140, CACNB1, BAHCC1,
ING4, MYO15B, MPPED1, RHBDL3, COG4, PDPK1, MEX3C, PHF21B, TMEM121B, STX18, ZNF219, MAP2K4, CORO1A, OLIG2, ZNF232, FAM131B, ANKRD13B, FKBP3, PNMA3, LL0XNC01-240C2.1, MBD1, PSMA4, TUBB2B, INSM1, RNF44
